Organism: Gallus gallus
Source: miEAA, GO Annotations indirect mature

microRNAs (2):
- gga-miR-199-5p
- gga-miR-23b-5p

microRNA set: spindle midzone (GO:0051233)
